Osteochondrodysplasias
Homo sapiens, Harmonizome dataset CTD Gene-Disease Associations

Link: http://ctdbase.org/detail.go?type=disease&acc=MESH:D010009
Set type: disease
Association: gene-disease associations by manual literature curation
Measurement: association by literature curation

Genes (14):
- BCL2 (BCL2 apoptosis regulator)
- TRPV4 (transient receptor potential cation channel subfamily V member 4)
- ADAMTSL2 (ADAMTS like 2)
- COL2A1 (collagen type II alpha 1 chain)
- VEGFA (vascular endothelial growth factor A)
- FLT1 (fms related receptor tyrosine kinase 1)
- SOST (sclerostin)
- COL11A1 (collagen type XI alpha 1 chain)
- GLB1 (galactosidase beta 1)
- FLNA (filamin A)
- DLL3 (delta like canonical Notch ligand 3)
- HSPG2 (heparan sulfate proteoglycan 2)
- COL9A1 (collagen type IX alpha 1 chain)
- KDR (kinase insert domain receptor)
